GO term: L-methionine cycle
Species: Pseudomonas aeruginosa PAO1
Database: Gene Ontology annotations
Description: A cyclic series of interconversions involving S-adenosyl-L-homocysteine, L-homocysteine, L-methionine and S-adenosyl-L-methionine (SAM). Couples utilization of the methyl group of SAM with recycling of the homocysteinyl group and regeneration of L-methionine.
Identifier: GO:0033353
Synonyms: activated methyl cycle; S-adenosylmethionine cycle; SAM cycle
Parent terms: is a L-methionine metabolic process; is a modified amino acid metabolic process; is a purine ribonucleoside metabolic process; is a S-adenosylmethionine metabolic process; is a homocysteine metabolic process
Aspect: biological process
Evidence codes: IBA biological aspect of ancestor; IEA electronic annotation

Genes annotated directly (2):
- mtnC: involved in, IEA; IBA
- PA1683 (methylthioribulose-1-phosphate dehydratase): involved in, IEA; IBA

Genes annotated directly: involved in, IBA (4):
sahH, PA1684, PA3169, PA3004
